microRNA: hsa-miR-208b-3p
Species: Homo sapiens
Database: ENCORI (starBase), predicted sites supported by Argonaute CLIP-seq

Targets (894):
TRPC1, HSDL1, ERCC6, TRDN, GATD1, SEMA3A, DERPC, ANKRD13C, AC118553.2, GAN, ZNF264, GMFB, HNRNPK, AMFR, MAZ, FGF13, SMC1A, CLCN3, CD53, HNRNPH3, MAPK6, KIF23, CMTM7, HACD2, OMG,
SHISA5, RPRM, RMDN3, RICTOR, CSNK1G3, GMPS, EMC4, CDYL2, KIF1A, SMG1, BCLAF1, GAS1, ZNF518B, CLCN5, SLC35F2, SDC2, ACLY, FGF2, FLRT2, FBXO34, CDK1, TPP1, HIC2, PHLDA1, UBN2,
RNF213, AKT3, QKI, HCFC2, VEZT, EPB41L4B, OSBPL1A, SLBP, UPF1, STAM2, NKAPD1, ZNF697, SLC31A2, ANKRD40, STAT2, RAD21, F3, MECOM, ACVR2B, SMARCC2, ZMPSTE24, LRRC8D, FZD6, TMBIM1, CYCS,
TMED4, PFN2, HOXD10, PRRT3, LIPG, CEP350, EIF4G2, PDE10A, CHSY3, ZNRF3, SMARCD2, FAABTP, ZNF181, GNPDA1, USP47, SC5D, PRSS23, MID1IP1, MTCL2, ATP2B1, WWC2, PPIA, LTN1, CBX1, FLNB,
STIM1, TSPAN13, ANKIB1, UBXN7, TTC3, AFTPH, SRPK2, XYLT1, KCTD12, LDLR, SELENOI, UQCC6, NRARP, GDAP1, STC1, TMT1A, TMEM181, DCAF8, TAF8, PBRM1, DAAM1, PPFIBP1, SDE2, MYL12B, JAM3,
MAP3K1, EIF5, GRK3, MSL1, LRRC1, TMEM9, EPN2, ZBTB26, CRK, OTUD6B, AK3, AMBRA1, ECI1, TMEM9B, PRRC2C, KIAA1671, RAP2A, FZD3, PSIP1, CENPF, LNPK, PDE5A, ELL2, AP1AR, DCP2,
ARL2BP, XPR1, XBP1, FBXO28, FBXO25, LAMP2, NOM1, SYBU, HNRNPA2B1, MRPL42, SLC31A1, GATA4, NSD2, PPT1, RCN2, CCDC88A, VHL, MAP3K21, ERO1A, PUS7, TSPYL1, LBR, SLC7A11, NFYA, ZNF507,
PNISR, EEIG1, RBAK, H2BC4, SV2A, THOC2, SSR1, MED24, SNX30, FYTTD1, GNG12, PPP3CA, TTC17, ADAM9, ABL2, SWAP70, ZSWIM6, SLC44A1, EFNB1, NR4A1, MTPN, OTUD4, CD93, ZNF800, SECISBP2L,
RNF146, CTBP1, SPIN1, TOB1, MYO1C, PCBD2, ATP11A, ZBTB5, DNAJC21, WDFY3, NPM1, USP9X, ANP32E, PPFIA2, ZNHIT1, GCNT2, LRP6, UBE2D1, NF1, HSPB8, RAB8B, HOOK1, KIFBP, RFX7, MAP3K11,
ZNF440, ZBTB41, MARCHF6, MICU1, ARLN, LRRC8A, KCNN3, AMN1, H2AZ1, ELL, SLC7A1, ATP6V1C1, SLC30A9, POLR2M, HNRNPUL1, TANC1, AKTIP, EPHA7, PTBP3, ERLEC1, RBM26, PTPRG, CCND2, PANK2, FAM53C,
RAB31, UAP1, DSTYK, IGF2BP1, ARRDC3, YTHDF1, TRAPPC4, MAOB, RRP1B, PABPC4L, ATP2B4, PHC3, MIEF1, NUS1, JTB, RC3H2, LYSMD3, WDR26, TSPAN3, KDELR2, PDCD4, CBFB, ARPP19, MPZL1, ERRFI1,
ARHGAP12, THBS2, CMTM6, B4GALT5, SRPRB, BAALC, HNRNPD, TRABD, AMOT, ATG5, PAXBP1, SS18L1, FBXO30, UBE2E1, MOB1B, DPP4, TMEM65, GRINA, TRIM33, VMA21, FHIP2A, PROSER2, THSD4, COPB1, CTCF,
KCNK1, ASAP1, FOXQ1, MED13, CNOT1, LRCH2, TOP1, TET3, ATP6AP2, SOCS5, FNDC3A, VPS13D, UBE2N, CDKN1A, TMED5, TMPPE, BOD1, STARD4, KPNA6, IL6ST, RHOBTB3, ZCCHC14, AP1G1, KCTD20, PPAT,
NFATC2IP, TTC14, FOXJ3, SEH1L, SFT2D3, WBP4, NUDT3, SLAIN2, SP3, MTUS1, ENAH, MAP3K3, HSPA13, RMP64, DIXDC1, ZNF711, SLC5A3, ARHGDIB, FGD4, LIN28B, TSPAN12, AEBP2, IKZF2, RBPJ, CSNK1G1,
CDH13, ERLIN1, FNBP4, DEPDC1B, ERLIN2, CCND1, ZNF721, ATF7IP, OSBPL8, RAB21, AHR, ZFR, SYT1, GJC1, PXDN, HIF3A, FOXC1, CLIP4, CCNT2, MAP4K5, NUDT21, NUDT19, SSH2, PTGS2, RAB22A,
TMEM47, PMAIP1, PDCD6IP, DYNLT1, TXNL4A, ETS1, AMOTL2, TMEM33, PEG10, ENPP4, UBE2V2, SCARB2, HMOX1, COQ9, ANAPC5, MFAP3, TSPAN15, ZNF266, IRF2BPL, GGA1, SHCBP1, RPL22, RBM22, FRAS1, YAP1,
NEMP1, SLC7A5, H3-3B, EIF4A2, DEPP1, HP1BP3, MSANTD4, PGAP6, MAST4, SH3GLB1, FUBP3, NPC2, RANBP6, GPAT3, ITGB8, SOCS6, SMAD2, CMC2, GABARAPL1, DDX3Y, CBX2, SNX9, IRS2, PIGM, UHMK1,
YWHAZ, TIGAR, CHTF8, CHRAC1, SPCS3, PHLPP2, STOM, SEC24A, TMEM126B, PODXL, FAM168B, HDAC4, OSBPL3, EIF3J, PALLD, RREB1, TNKS2, FAM107B, TCF4, SLCO2B1, SLC35B4, CIPC, KIDINS220, FNIP1, ANXA4,
CXCL10, ABI1, MACROH2A1, ZBTB10, MPV17, KLHL15, GSK3A, TNPO1, MYO10, RNF19A, BACE2, MAP4K4, NFKBIA, SEL1L, PPP1R13B, ZNF532, APOOL, FOXRED2, GOLT1B, SCRN1, RAB2B, SPARC, DIP2A, GATA3, CALM1,
TMX3, MTERF1, SKI, KDM7A, MAP4K3, SNAPC3, KLHDC10, TBC1D14, SF3A3, TVP23B, UBE2J1, RPL27A, LRIG2, MAK16, RDH14, SYVN1, FZD8, MAPK8IP3, PPP4R3B, ATAD1, MTF2, SLC25A24, REST, MAL2, ZRANB2,
PSME3, XRCC2, EDEM3, GABRB2, ITGA6, PANK3, HIVEP2, FNBP1L, CPD, B4GALT1, SLC7A2, DIDO1, SEC11A, GSTA4, JAG1, SNX3, SRSF7, CD46, KLHL21, KPNA2, COL6A1, XRCC5, ZBTB18, NLK, MAP1B,
CDK6, MARCKSL1, RBM8A, KBTBD2, PPP2CA, ZNF24, TXNIP, RAB23, IL1RAP, PTBP2, STX3, GET1, PHLDA2, IGFBP5, EXOC5, PSMA4, UBN1, SENP1, POLR3D, SOX4, PAQR3, SNRK, ZBTB7A, SETD7, RCAN3,
UTRN, GTPBP4, SOX5, G3BP1, KDM3B, ALDH18A1, OPA3, FOXA2, COL12A1, FRMD6, VAPA, EPHA4, DZIP1, HNRNPC, GTF2A1, ZEB1, TNFRSF18, SLC46A1, ELOVL1, H2AC7, ZNF516, LYSMD2, SIKE1, ATP13A3, FOXG1,
SPTLC2, TRUB1, GUCY1B1, HERPUD2, ZC3HAV1L, SEC14L1, NFAT5, CAVIN1, AP1S2, C2CD2, NUFIP2, DDX5, NOTCH2, RAP1B, RALA, DSG2, SRSF9, SH3BP5, RNF220, SSRP1, DNAJA2, CCDC47, ZNF148, KLF12, LIMA1,
PRDX1, CELF2, CUX1, TRAM1, ATP9A, ZNF217, DYRK1A, ITPKB, ASPH, MINDY2, STXBP1, ARPP21, CD164, TGFBR1, STK39, MED1, RPL15, SNX27, TMPO, MTX2, CCDC71L, EMP1, PIP5K1C, TES, PURB,
CRIM1, C15orf40, PPP2R5C, ERGIC2, PPIL4, HOXD1, BCL2L11, AQP3, ARGLU1, PRPS2, KIAA0232, SCD, MYO1B, SLC41A1, TBL1X, GRPEL2, PHF20L1, MYEF2, MMD, AC092143.1, E2F5, CHD9, MARCKS, RASGRP3, TGOLN2,
PIK3C2A, DKC1, SREK1IP1, ENPP5, CREBZF, SRRM1, HIPK3, TM9SF3, FDX1, GOLPH3L, CLK4, DLD, CPED1, PTCH1, GRHL1, EARS2, RBMS1, PLEKHA1, NBN, TP53INP2, RPE, HNRNPR, HIGD1A, GLT1D1, INO80D,
MTDH, TSR1, SLC30A6, AP3S1, EPM2AIP1, MTURN, LMBRD2, COL5A2, PRKAR1A, GCC2, ZDHHC21, F11R, DENND4C, NONO, DDX3X, IDI1, EEF1A1, RECQL, HAUS5, ZC3H12C, C17orf75, SRSF5, RCOR1, ITPRIPL2, N4BP1,
ZFAND5, RGL1, RAB25, ZFYVE16, TUBB3, EDEM1, SECISBP2, BNIP2, BRPF3, ATP11B, CARD10, CNKSR2, RSBN1, LRRC8C, INIP, HOXA10, SLC38A9, STYX, AXIN2, TMBIM6, RPS6KA3, GATAD2A, CDC6, RGS7BP, KLHL28,
EIF1AD, TULP4, ST8SIA3, NAV2, MPZL2, SLC71A1, MGME1, ITGB1, LGALS8, RDH11, RNF44, SLC25A44, NIN, EEA1, APC, ALDH9A1, SPRING1, SKIL, ENTPD6, EFHD2, TAX1BP1, RBM39, STMP1, VEZF1, APOLD1,
SINHCAF, TVP23C, DNM1L, CD44, DCAF12, PLS3, SEC62, MARS2, PRP4K, CHKA, LGMN, CDH2, IFNAR1, DCAF4L2, PRKAA1, INSIG1, TMEM132B, FBXL20, KLHDC3, PPP1R26, WSB2, EPS15, H3C2, EFR3A, DNAJB9,
UGCG, BEGAIN, TMEM64, WSB1, HSPA4L, PURA, LIN7C, PPP1R12B, PPP6C, AP5M1, ECT2, BCL2L13, SLC45A3, GK5, ETF1, ZNF488, IQGAP1, CDCA4, GPNMB, SLC25A23, FAXC, C6orf120, BARD1, METTL21A, DDX1,
FNIP2, NRIP1, DLG1, NTN4, GRSF1, PANK1, THRB, CPEB3, NKRF, SLC30A4, EIF3A, RRM2B, ADAM10, FOXN2, UFM1, CBX3, FAM20B, AFF4, TMEM43, DOCK9, ADAM11, UQCRC2, SERTAD4, SLC39A10, HAPSTR1,
HNRNPU, ZNF664, CELF1, PSMD10, PABPC4, ORC6, CAMTA2, LARP4, LAMA4, MAP2, POLR2D, NPY1R, NCBP2, SDCBP, HIPK1, SLC30A7, HMBOX1, PDP1, PREPL, MCFD2, ACBD3, LIN54, RAB14, SLC30A1, CD2AP,
P4HA1, MYB, ZNF428, MCL1, SHROOM3, TUBA1C, CNOT9, TLCD4, MAPRE1, TMED9, LIPA, RTN3, B4GALT6, ROBO1, SCG5, FZD5, STAU2, PTPN4, PRUNE2, RUSF1, BRWD1, TASOR, TMEM68, NAA30, PRKAB2,
PTAR1, KDELR3, TNRC6B, NUAK1, CD69, MARCHF7, PAM, DTD2, TSPAN14, APOL6, SERP1, LPGAT1, DUSP3, GRIPAP1, RCAN2, KIF5B, RAB5C, RPS10-NUDT3, MAPK10
